Set: Abnormal Neurotransmitter Secretion MP:0005445
Species: Mus musculus
Database: Enrichr library MGI Mammalian Phenotype Level 4 2024
Set type: genes associated with a phenotype
Resource: http://www.informatics.jax.org/

Genes (14):
- Entpd1 (ectonucleoside triphosphate diphosphohydrolase 1)
- Gdnf (glial cell line derived neurotrophic factor)
- Gfra1 (glial cell line derived neurotrophic factor family receptor alpha 1)
- Mapk9 (mitogen-activated protein kinase 9)
- Nrtn (neurturin)
- Rab3gap1 (RAB3 GTPase activating protein subunit 1)
- Ret (ret proto-oncogene)
- Slc18a2 (solute carrier family 18 (vesicular monoamine), member 2)
- Slc6a1 (solute carrier family 6 (neurotransmitter transporter, GABA), member 1)
- Stxbp1 (syntaxin binding protein 1)
- Syn1 (synapsin I)
- Syt1 (synaptotagmin I)
- Syt2 (synaptotagmin II)
- Usp14 (ubiquitin specific peptidase 14)
